resistance to chemicals: decreased (andrographolide)
Saccharomyces cerevisiae S288C, Saccharomyces Genome Database phenotype annotations

Parent terms: is a resistance to chemicals: decreased

Genes whose perturbation gives this phenotype (5):
- CCS1 (copper chaperone CCS1): null, classical genetics, non-fermentable carbon source, increased cytotoxicity beyond the synergy observed in wt cells growing on synthetic glycerol minimal PMID:37760068
- ERG6 (sterol 24-C-methyltransferase): null, classical genetics, non-fermentable carbon source, highly susceptible, well beyond the synergy observed in wt cells growing on synthetic glycerol minim PMID:37760068
- SOD1 (superoxide dismutase SOD1): null, classical genetics, non-fermentable carbon source, increased cytotoxicity beyond the synergy observed in wt cells growing on synthetic glycerol minimal PMID:37760068
- VMA4 (H(+)-transporting V1 sector ATPase subunit E): null, classical genetics, non-fermentable carbon source, increased cytotoxicity beyond the synergy observed in wt cells growing on synthetic glycerol minimal PMID:37760068
- VMA9 (H(+)-transporting V0 sector ATPase subunit e): null, classical genetics, non-fermentable carbon source, increased cytotoxicity beyond the synergy observed in wt cells growing on synthetic glycerol minimal PMID:37760068
